ADH4
Homo sapiens, miEAA, miRTarBase mature

microRNAs (16):
hsa-miR-1265 hsa-miR-1286 hsa-miR-143-5p hsa-miR-3665 hsa-miR-376c-3p hsa-miR-3944-5p hsa-miR-4464 hsa-miR-4666a-5p hsa-miR-4722-5p hsa-miR-4748 hsa-miR-4764-5p hsa-miR-5087 hsa-miR-657 hsa-miR-6841-5p hsa-miR-8068 hsa-miR-873-5p
